Transcription factor: NR2C1 (nuclear receptor subfamily 2 group C member 1)
Species: Homo sapiens
Database: UniBind robust binding sites
Method: ChIP-seq peaks with a well-placed motif match, within 1000 bases of a transcription start site; from most of the collection's experiments

Genes with a site, most supported first (1860):
ENSG00000268903 MRPL20 CDK11A ENSG00000227775 EEF1DP6 KCNAB2 Z98884.1 ZBTB40 RPS6KA1 EIF3I TMEM234 CLSPN LOC130932201 ERI3 EPS15 NFIA-AS1 AK4 MIGA1 RNA5SP21 RPF1 EXTL2 SLC30A7 AC104506.1 LRIF1 AL360270.3
SPAG17 LOC105378930 LIX1L-AS1 RBM8A ENSG00000280778 ENSG00000289565 SF3B4 SETDB1 LYSMD1 ENSG00000163156 GBA1LP RIT1 DUSP23 USF1 ENSG00000289121 MPZ ENSG00000235811 PPP1R12B SNRPE TAF1A TAF1A-AS1 ACBD3 NTPCR LOC105376387 CACNB2
ENSG00000217094 AC026391.1 AIFM2 MRPS16 ENSG00000227540 SEC24C LOC124902453 AL358613.2 MRPL43 TWNK POLL DPCD ARMH3 GBF1 NT5C2 HABP2 RAB11FIP2 CASC2 HMX3 BCCIP UROS PRAP1 MTG1 AC069287.3 SIRT3
PSMD13 SIGIRR TMEM9B ENSG00000254860 EIF3M TRIM44 PEX16 MS4A6A MS4A4A LOC105369329 FADS3 GANAB TAF6L AP001160.2 NAA40 ESRRA MIR7155 AP005273.1 PCNX3 SIPA1 ENSG00000255230 RNF121 XNDC1N XNDC1N-ZNF705EP-ALG1L9P POLD3
ENSG00000254699 HIKESHI TIMM8B SDHD ENSG00000255292 SIK3 AP000936.1 CENATAC ENSG00000255121 TBCEL KDM5A CCDC77 ITFG2 ITFG2-AS1 ENSG00000258325 EMG1 PHB2 ENSG00000290146 GPRC5D-AS1 ATF7IP WBP11 C12orf60 ENSG00000255968 SENP1 PFKM
ASB8 LETMD1 SOAT2 HOXC10 ENSG00000251151 ENSG00000273049 PYM1 CS ENSG00000257303 NACA HSD17B6 PRIM1 AVIL CAND1 MDM2 CNOT2 PRANCR CAPS2 ENSG00000257199 METTL25 CCDC59 ENSG00000257512 SNRPF SNRPF-DT HSP90B1
TTC41P MIR3652 SSH1 BRAP ACAD10 CCDC60 LINC02985 SBNO1-AS1 KMT5A RPL27P12 ENSG00000256128 PUS1 ENSG00000255992 EP400P1 ZNF268 SAP18 LOC124900339 COG3 FNDC3A TDRD3 BORA MZT1 FGF14-IT1 FGF14-AS2 ANKRD10
AL442128.2 METTL17 ZNF219 SDR39U1 ENSG00000258744 KLHL28 TOGARAM1 ATP6V1D EIF2S1 RGS6 TMED10 AL691403.2 AHSA1 VIPAS39 GLRX5 SNHG10 NPAP1 ENSG00000259720 INO80 CAPN3 DUOX1 SHF DUT DUT-AS1 ARPP19
DNAAF4 DNAAF4-CCPG1 LINC03065 BNIP2 ENSG00000259238 PDCD7 CLK3 AC100835.1 EFL1 SAXO2 UBE2Q2P1 LINC00933 PDE8A LYSMD4 WFIKKN1 JMJD8 UBE2I AC120498.9 TELO2 MLST8 ZNF263 PAM16 KNOP1 IQCK TNRC6A
AC133552.5 SH2B1 AC133550.3 ENSG00000198106 ENSG00000289029 ENSG00000290680 PAGR1 ZNF764 ZNF629 FBXL19 FBXL19-AS1 KAT8 AC135050.5 PYCARD-AS1 DNAJA2 DNAJA2-DT AC018552.2 ENKD1 C16orf86 PDPR PSMD7 PSMD7-DT AC009053.2 PDPR2P KARS1
ENSG00000166848 MON1B LOC112268165 ZDHHC7 ENSG00000256982 SLC22A31 ANKRD11 AC133919.2 CLUH AC005696.1 MYBBP1A MIR497 MIR195 SHBG ENSG00000288748 ENSG00000288929 AC005304.1 ENSG00000230647 PIGL MED9 SMCR8 TOP3A SYNRG AC243585.2 CACNB1
COASY RPL27 DHX8 TMEM101 G6PC3 HROB GPATCH8 SCRN2 SP2 ENSG00000264920 COPZ2 MIR152 ENSG00000278963 SMARCD2 LRRC37A16P SEPTIN9 TMC6 PCYT2 MAFG DUS1L ENSG00000263551 AP005328.1 AC011731.1 SKA1 MBD2
WDR7 TXNL1 AC064801.1 ENSG00000264116 ENSG00000282339 ENSG00000282508 POLRMT TMEM259 RNU6-2 ARHGAP45 SBNO2 STK11 AC012615.5 ADAT3 SCAMP4 SPPL2B LSM7 ENSG00000288906 NCLN LRG1 ENSG00000267385 DPP9 MIR7-3HG MIR7-3 DUS3L
ALKBH7 AC010503.1 AC010503.2 TRIP10 GPR108 AC025278.1 ENSG00000269761 ENSG00000283679 ENSG00000283108 OLFM2 SHFL MRPL4 ENSG00000267082 ECSIT NDUFB7 F2RL3 DDA1 MPV17L2 PDE4C ENSG00000288837 LINC00662 LINC02987 ZNF181 AC020910.5 LINC00665
ZNF529 ZNF529-AS1 YIF1B AC104534.1 PAK4 SUPT5H DYRK1B ENSG00000291312 SNRPA ACTMAP ENSG00000237118 CEACAM21 AC243960.1 ZNF576 IRGQ SRRM5 AC006213.2 ENSG00000267191 TOMM40 ENSG00000267282 APOC1 TPRX2 SYNGR4 TMEM143 AC008403.3
DBP LOC105372432 RCN3 ENSG00000142539 ACP4 SPACA6 MIRLET7E MIR99B MIR125A SPACA6-AS1 ZNF320 MYADM ENSG00000228323 LILRB3 PPP1R12C AC010327.8 SBK3 ENSG00000279794 RPS5 MIR4754 ZNF446 AC012313.7 CHMP2A ENSG00000269032 ZNF513
SUPT7L SLC4A1AP BABAM2 RBKS THADA SOCS5 ENSG00000222005 VRK2 AC068193.1 VPS54 PCBP1 PCBP1-AS1 TIMCC AC022201.2 SMYD5 MRPL53 TTC31 CCDC142 ENSG00000200488 MRPL35 IL1R1-AS1 LINC02946 AC009505.1 GCC2 MTLN
IL36A CCNT2 ENSG00000224043 HNMT STAM2 AC079790.2 PKP4 CCDC148 ATP5MC3 ENSG00000289349 NFE2L2 AGPS AGPS-DT ENSG00000224063 ENSG00000226553 NEMP2 NEMP2-DT HSPE1 HSPD1 HSPE1-MOB4 STRADB TRAK2 NDUFS1 EEF1B2 USP37
CNOT9 DNPEP DNPEP-AS1 TRIP12 FBXO36 SP140L DIS3L2 SCLY SRXN1 AP5S1 AL356414.1 CDS2 PCNA ZNF133 LINC00652 LCDR CFAP61 CRNKL1 LINC00656 LINC03125 FRG1CP ENSG00000291100 HM13-AS1 MIR3193 PXMP4
ERGIC3 TTI1 RPRD1B DHX35 ENSG00000261431 AL023803.3 ENSG00000283142 LOC101929863 ENSG00000233352 ACOT8 ZSWIM3 ZSWIM1 LINC01270 DPM1 MOCS3 RPS21 RPS21-DT OGFR OGFR-AS1 ENSG00000125514 LINC01056 ARFRP1 ZGPAT ENSG00000273154 ZNF512B
C20orf204 OPRL1 ATP5PF GABPA LOC124905013 CSTB AATBC ENSG00000288842 ENSG00000288885 CHCHD10 RHBDD3 EWSR1 AP1B1 ENSG00000290778 NEFH AC000035.1 ASCC2 MIEF1 PHF5A ACO2 TCF20 EFCAB6 EFCAB6-DT SAMM50 TBC1D22A
TRCR1 ENSG00000232897 MIR6821 CIMAP1B CHKB CHKB-DT ENSG00000251322 RPL23AP82 LOC105376944 CHCHD4 TMEM43 NR2C2 FGD5-AS1 ANKRD28 LINC00690 ZNF385D-AS1 KRABD1-AS1 KRABD1 ENSG00000273291 CDC25A ZNF589 CCDC51 TMA7 CCDC71 RPL29
TWF2-DT TWF2 SEMA3G ACTR8 ENSG00000174840 AC092418.2 CFAP20DC ENSG00000243295 CGGBP1 C3orf38 TBC1D23 B4GALT4 GOLGB1 ENSG00000288868 RPN1 PIK3CB GFM1 PSMD2 PCGF3 CFAP99 PACRGL SMIM20 SLC30A9 NFXL1 AFF1
C4orf36 FAM13A LAMTOR3 DNAJB14 RPL34 RPL34-DT AP1AR ENSG00000260526 NDUFC1 NAA15 MGST2 USP38 USP38-DT RPS3A LINC01098 ACSL1 CYP4V2 FLJ38576 ENSG00000250620 BRD9 TRIP13 NDUFS6 MRPL36 ICE1 ICE1-DT
OTULIN OTULIN-DT ENSG00000259786 MRPS30 MRPS30-DT LOC101928505 MTX3 FBXL17 ENSG00000286503 TMED7 TMED7-TICAM2 FAM170A SRFBP1 AC063976.1 BRD8 KIF20A APBB3 SLC35A4 MIR6831 SNORA74B FAM193B ENSG00000272459 NHP2 ENSG00000289726 ENSG00000218976
GMNN PRR3 GNL1 ATAT1 SKIC2 NELFE AGPAT1 HSD17B8 HCG25 ENSG00000289975 PFDN6 WDR46 MIR6834 LINC02542 ENSG00000234426 RNGTT ENSG00000280277 ENSG00000289931 AFG1L ENSG00000234117 TMEM181 WTAP AL135910.1 AC072054.1 AIMP2
PMS2 ZDHHC4 SCIN MALSU1 ENSG00000288962 HUS1 TMEM248 PMS2P7 STAG3L3 NSUN5 BAZ1B ENSG00000277072 ENSG00000289346 ENSG00000290833 RCC1L TMEM120A CCDC146 ENSG00000214439 ENSG00000291121 DYNC1I1 TECPR1 FAM185A AC105052.5 DUS4L COG5
DUS4L-BCAP29 LRGUK PARP12 ENSG00000254367 PBK ADGRA2 AC084024.3 THAP1 ENSG00000286837 ELOC PEX2 ENSG00000288756 MRPS28 EBAG9 EBAG9UORF TAF2 AP005717.2 DERL1 ZHX1 DNAAF11 LINC01300 GSDMD SACK1H MIR4664 IQANK1
EXOSC4 AC109322.1 ENSG00000290230 PLGRKT TLN1 TMEM8B HINT2 FLJ43315 PTAR1 ABHD17B C9orf85 ZNF484 FKTN FKTN-AS1 PRPF4 CDC26 NAIF1 LOC124900275 GPR107 ENSG00000289226 REXO4 NACC2 EHMT1 ARRDC1-AS1 SLC25A6
ENSG00000169093 AKAP17A PNPLA4 ENSG00000285679 TBL1X GEMIN8 TSPAN7 BCOR ENSG00000237206 AL023574.1 KRABD4 CCDC120 HUWE1 FAM120C IGBP1 PIN4 HDAC8 ENSG00000285547 MORF4L2 ENSG00000231154 SLC25A53 DNAAF6 NUP62CL CUL4B THOC2
ENSG00000235189 RBMX2 CSAG1 MAGEA12 CSAG4 ENSG00000225880 LINC01128 ENSG00000230021 SDF4 B3GALT6 LRRC47 MTHFR MIIP FBLIM1 BX284668.6 ENSG00000290122 MRTO4 EMC1 CAPZB ENSG00000158747 MICOS10 MICOS10-DT ENSG00000270136 MUL1 SYF2
AL031432.4 ENSG00000228589 SRSF4 SDC3 ENSG00000284543 PEF1 ENSG00000235790 AC114488.3 SMIM12 MRPS15 SNIP1 LINC01343 KCNQ4 AC119677.1 MED8 SZT2 HYI HYI-AS1 DYNLT4 BTBD19 ENSG00000290041 POMGNT1 RAD54L MAGOH MAGOH-DT
ENSG00000237352 NFIA MIER1 ENSG00000224493 ACADM ENSG00000230863 SPATA1 GNG5 BCL10 ENSG00000223653 ODF2L ALG14 SORT1 KCNC4 KCNC4-DT RNVU1-15 RNVU1-31 LOC124904613 RNVU1-27 ENSG00000206828 LINC00869 ENSG00000203804 PSMB4 DENND4B ENSG00000289935
PBXIP1 SHC1 CKS1B RXFP4 LMNA MEX3A MIR9-1HG CRABP2 SH2D2A IFI16 DCAF8 NDUFS2 AL592295.4 AL592295.5 DUSP12 ATF6 ATF6-DT ADCY10 RPL34P1 SCYL3 METTL13 PIGC SERPINC1 ENSG00000285847 ENSG00000286378
LOC124904478 ENSG00000288925 ENSG00000226330 ENSG00000236911 NEK2 NEK2-DT RRP15 ENSG00000228437 AL117348.1 GALNT2 FGFR3P6 WDR37 AL513303.1 ENSG00000291045 ENSG00000237470 SKIDA1 AL358780.1 MASTL YME1L1 MTPAP RPS4XP11 NCOA4 BMS1P1 AGAP6 SAR1A
PLA2G12B CHCHD1 ENSG00000288823 KAT6B VDAC2 AL133481.1 NUTM2A-AS1 IFIT3 FRA10AC1 ZNF518A AC021037.1 MIR607 HIF1AN SEMA4G KAZALD1 CYP17A1 STN1 GSTO1 SFXN4 BUB3 ABRAXAS2 C10orf143 SYCE1 IFITM3 AC136475.5
PTDSS2 RASSF7 LMNTD2 LMNTD2-AS1 SLC67A1 ART1 ENSG00000231070 OR51T1 AC104389.2 OR52B6 TPP1 AC091564.6 SOX6 TMEM86A PAX6 ENSG00000281880 TTC17 AC087276.2 ALKBH3-AS1 AC087521.3 CRY2 MDK ARFGAP2 PSMC3 MED19
TMX2 TMX2-CTNND1 LPXN ZFP91 ENSG00000255073 LINC02739 ENSG00000255139 OSBP SCGB1A1 LBHD1 UQCC3 TMEM179B AP001160.3 SF1 ENSG00000269038 MIR194-2HG NEAT1 ENSG00000278050 ENSG00000278144 EHBP1L1 ENSG00000289339 ENSG00000290026 SNX32 KLC2 LOC124902694
YIF1A B4GAT1-DT NDUFV1 NDUFV1-DT ENSG00000231793 ANAPC15 RELT KLHL35 INTS4 NARS2-AS1 CREBZF TMEM135 PIWIL4-AS1 ENSG00000281655 ENSG00000230911 TTC12 TTC12-DT LNC-RHL1 SMIM35 ARCN1 FOXRED1 SRPRA SNX19 NINJ2 LINC00942
CACNA2D4 AC005840.2 IFFO1 PTPN6 MIR141 MIR200C U47924.1 NECAP1 ENSG00000279865 LINC02367 AC009533.3 AC009533.4 ENSG00000255790 LRP6 DERA ENSG00000242314 SLC38A4-AS1 ENSG00000257924 ENSG00000257906 HDAC7 NCKAP5L BCDIN3D-AS1 SLC11A2 MYG1 TARBP2
AC023509.3 SCAT2 ENSG00000179899 DNAJC14 TMEM198B AC034102.8 SMARCC2 AC073896.4 PPM1H Y_RNA ZFC3H1 THAP2 ENSG00000139323 POC1B-GALNT4 LOC105369908 SOCS2 SOCS2-AS1 CRADD NR2C1 BLTP3B BLTP3B-DT CHPT1 AC010205.1 DRAM1 DRC10
TPCN1 RBM19 MIR4472-2 RNFT2 TAOK3 COQ5 P2RX4 PSMD9 ENSG00000256950 AC069503.4 AC079949.1 AC079949.2 AC079949.5 ENSG00000279940 RNU6-55P TPTE2 ENSG00000215572 TPTE2-AS1 GJB2 ENSG00000235438 POMP ENSG00000289569 SUPT20H MTRF1 SUCLA2
NUDT15 CAB39L SETDB2 GUCY1B2 ENSG00000279677 MIR759 UPF3A CCNB1IP1 TMEM253 SUPT16H LOC107984643 METTL3 NRL GMPR2 NEDD8 NEDD8-MDP1 LINC02281 ENSG00000258038 PPP2R3C PRORP ENSG00000258790 TTC6 MIR625 ENSG00000289626 SRSF5
MAP3K9 MAP3K9-DT RBM25 DNAL1 PTGR2 ENSG00000258653 ENSG00000222604 FCF1 AREL1 EIF2B2 ACYP1 ZC2HC1C ALKBH1 SLIRP SEL1L GALC AL135818.2 ZNF839 ENSG00000288610 KLC1 AKT1 MTA1 MTA1-DT CRIP1 ENSG00000257341
ELK2AP EMC4 LOC105370764 RAD51 RAD51-AS1 DNAJC17 ZFYVE19 MIR4310 TRIM69 AC023906.3 PIGB ALDH1A2 ENSG00000279268 MAP2K5 MAP2K5-DT THSD4 CT62 BBS4 HIGD2B CYP1A1 COX5A PPCDC LOC101929408 NRG4 AC090181.2
ENSG00000290666 ENSG00000259692 SEC11A ISG20 AC108457.1 NR2F2 ENSG00000259320 LINS1 ASB7 MIR5587 ECI1 ENSG00000215154 LOC652276 AC004233.1 AC004233.2 ZNF205 VPS51P1 ENSG00000261647 GSPT1 AC010333.3 ARL6IP1 ENSG00000260342 COQ7 COQ7-DT CLN3
ENSG00000261832 ENSG00000103472 ENSG00000284671 YPEL3 ZNF688 AC002310.2 MIR762HG CTF1 BCKDK AC026471.4 ENSG00000261884 UTP4 CHTF8 DERPC ZNF23 ENSG00000247324 GLG1 ZNRF1 TMEM231 KLHL36 COX4I1 EMC8 C16orf95 C16orf95-DT GALNS
TRAPPC2L CBFA2T3 VPS9D1-AS1 VPS9D1 CRK TLCD2 MIR22HG RAP1GAP2 CTNS SHPK ENSG00000262304 CXCL16 CHRNE GPS2 CHRNB1 WRAP53 TP53 TMEM107 ENSG00000266824 SLC25A35 SCO1 ADPRM PEMT AC020558.1 DRC3
TOM1L2 DRG2 AKAP10 GIT1 CRLF3 PNMT ORMDL3 LRRC3C AC090844.2 MSL1 KRT10-AS1 KCNH4 LOC124904142 DUSP3 AC003043.2 CCDC43 ENSG00000279879 NMT1 DCAKD AC005920.1 AC005920.3 VEZF1 ENSG00000280233 ENSG00000290039 ENSG00000280852
BCAS3 ICAM2 PECAM1 MILR1 CDK3 PRPSAP1 SEC14L1 SNHG20 MIR1250 ENSG00000185168 MIR6786 ARHGDIA CCDC57 SLC16A3 LINC00668 ESCO1 ATP5F1A TCF4 PHLPP1 KDSR KDSR-DT TPGS1 ENSG00000266933 SGTA ZNF554
ZNF77 SH3GL1 ARHGEF18 ENSG00000267852 MAP2K7 AC010336.1 SNAPC2 AC010336.2 ZNF414 ZNF559 ZNF559-ZNF177 ICAM5 ICAM4-AS1 CDKN2D PRKCSH ODAD3 ACP5 AC018761.1 RAD23A LYL1 RFX1 AC022098.4 ENSG00000141858 TECR DNAJB1
MIR639 HACL2 AP1M1 AC020911.3 C19orf44 CALR3 OCEL1 ABHD8 MRPL34 TMEM221 GATAD2A TSSK6 NDUFA13 ENSG00000258674 ENSG00000266904 ZNF56P ZNF253 ZNF302 SCGB2B2 ENSG00000279329 HPN FAM187B2P SDHAF1 ZNF146 ZNF565
ENSG00000213926 CD79A PHLDB3 ZNF221 ZNF225-AS1 ZNF225 NKPD1 EML2 MIR3190 MIR3191 KDELR1 LMTK3 AC022154.1 SEC1P CGB2 C19orf73 CD37 SCAF1 POLD1 SIGLEC17P ZNF350 ZNF615 PPP2R1A ZNF836 ENSG00000267827
AC010320.1 ZNF808 ZNF331 AC010327.5 ZNF787 ZNF530 ZNF417 ENSG00000269476 RNASEH1 RNASEH1-DT ENSG00000286905 COLEC11 RNU5E-7P AC010745.4 DNMT3A SELENOI ADGRF3 MRPL33 WDR43 RASGRP3 STRN SULT6B1 CEBPZOS NDUFAF7 CEBPZ
RNU6-951P DHX57 MORN2 MTIF2 SANBR LOC105369167 SNRNP27 BOLA3 BOLA3-DT INO80B INO80B-WBP1 LBX2 LBX2-AS1 AC005041.3 SH2D6 AC062037.3 VAMP5 IMMT AC009309.1 KANSL3 TSLIG2 ENSG00000272994 NCK2 NPHP1 POLR1B
IWS1 ENSG00000230992 DARS1 DARS1-AS1 LOC105373682 RBM43 ARL6IP6 PRPF40A TANK ENSG00000224467 PSMD14-DT NOSTRIN CIRSR SCRN3 PLEKHA3 ENSG00000286980 ZC3H15 PMS1 ORMDL1 FASTKD2 MDH1B PNKD SPEG RHBDD1 ENSG00000290086
LOC101927896 AGXT HDLBP SEPTIN2 ZNF343 ENSG00000256566 IDH3B ENSG00000228293 MRPS26 GPCPD1 NXT1 NANP ZNF337-AS1 ZNF337 ENSG00000226465 MCTS2 RNA5SP481 TM9SF4 ASXL1 CDK5RAP1 ENSG00000288878 CHMP4B ZNF341-AS1 MIR499A MIR499B
LOC124900460 MANBAL AL023803.2 PLCG1 PLCG1-AS1 RNU6-1018P OSER1 OSER1-DT PKIG LOC107987282 ARFGEF2 SPATA2 GNAS-AS1 ENSG00000274491 ENSG00000275069 CTSZ ATP5F1E ENSG00000289837 MTG2 ENSG00000289537 AL357033.3 BIRC7 RNU6-954P ANKRD20A11P ENSG00000233236
USP16 AF129075.2 ENSG00000237945 ENSG00000249209 RCAN1 ENSG00000288711 UBE2G2 ENSG00000236519 POFUT2 ENSG00000223768 GAB4 BCL2L13 ATP6V1E1 HIC2 GUSBP11 ENSG00000290440 MMP11 CCDC117 TUG1 RNF185 MIR3928 DRG1 TOM1 AL008635.1 Z82244.1
MYH9 NPTXR PACSIN2 GRAMD4 BX539320.1 MOV10L1 ARSA ENSG00000289244 MTMR14 RPL32 NUP210 CCDC174 SH3BP5 AZI2 ZCWPW2 ENSG00000283563 GLB1 TMPPE GOLGA4 GOLGA4-AS1 HIGD1A ENSG00000280571 CCRL2 CCR5AS MIR4793
ARIH2 ARIH2OS NDUFAF3 DALRD3 MON1A RBM6 AC096920.1 CCDC66 SUCLG2 SUCLG2-DT FOXP1 ENSG00000270562 LINC00877 GBE1 GTPBP8 AC074044.1 TIMMDC1 ENSG00000272662 MIX23 PDIA5 ZXDC MCM2 TPRA1 RNU6-823P RAB7A
RPL32P3 PIK3R4 DBR1 ENSG00000279320 COMMD2 SERP1 EIF2A MECOM GPR160 LINC02068 ENSG00000237978 KLHL6 PARL RPSAP31 ENSG00000283765 EIF4A2 AC112907.3 LINC02028 AC092933.2 DRC9 ENSG00000226435 ENSG00000291192 ATP5ME MYL5 SLC49A3
SLC26A1 ZNF518B PI4K2B SEPSECS ENSG00000281501 LINC01258 TEC OCIAD1 ENSG00000283156 ENSG00000290817 POLR2B RNA5SP527 UBA6 UBA6-DT AC096759.2 NAA11 ENSG00000250826 HPGDS ENSG00000224207 CXXC4-AS1 AC004069.1 HADH CYP2U1-AS1 ELOVL6 ZGRF1
LARP7 UGT8 AFG2A NUDT6 MFSD8 ABHD18 Metazoa_SRP RNU6-506P SMARCA5 ENSG00000245112 LRBA ARFIP1 TIGD4 ETFDH C4orf46 TRIM61 CLCN3 AC116616.1 TRAPPC11 RWDD4 AC116351.2 ZFR EGFLAM-AS4 TTC33 RIMOC1
SELENOP ZBTB35 TRIM23 TRAPPC13 SHLD3 BDP1 PTCD2 MRPS27 FCHO2 ENSG00000272081 AC026726.1 ATG10 AC010595.1 TMEM161B TMEM161B-DT MEF2C NR2F1 ARB2A ARB2A-DT RFESD CAST SLC25A46 YTHDC2 CSNK1G3 ENSG00000288766
RAPGEF6 EGR1 ENSG00000289267 STING1 TMCO6 MIR145 HMGXB3 TIGD6 RPS14 ENSG00000253852 CCDC69 TTC1 STC2 ENSG00000289085 ENSG00000279821 MGAT1 ENSG00000280161 OR2V1 ENSG00000230438 ENSG00000288860 TFAP2A-AS2 GCNT2P1 NOL7 ENSG00000261071 ENSG00000285639
ENSG00000232947 ENSG00000282024 E2F3 HCG27 AL662844.4 C2 ENSG00000244255 TAPBP LEMD2 ZNF76 MOCS1 TUBBP9 MRPS10 CUL9 MRPS18A ENSG00000231881 CRISP1 IBTK ORC3 RARS2 PNISR ENSG00000228506 CCNC NT5DC1 LOC124901385
TPD52L1 ABRACL ENSG00000227660 MRPL18 TCP1 Z97205.2 GPR31 PSMB1 TBP PRKAR1B-AS1 AP5Z1 RBAK RBAK-RBAKDN EIF2AK1 ZNF12 ENSG00000290835 LOC107986763 AC007128.2 PHF14 ARL4A ENSG00000271253 TOMM7 ENSG00000286703 NUP42 RPS2P32
AC003093.1 ENSG00000233854 ENSG00000290065 NPC1L1 UPP1 AC099681.2 GUSB CRCP ENSG00000290090 RABGEF1 AC027644.3 ENSG00000291153 PMS2P4 POM121 PMS2P2 STAG3L1 CCL26 AC005008.2 CHCHD4P1 CASD1 SDHAF3 BHLHA15 TRAPPC14 PMS2P1 ENSG00000272752
ENSG00000290682 NYAP1 AC092849.3 TRIM56 NAPEPLD CBLL1 CBLL1-AS1 ENSG00000213050 ZNF800 GARIN1B CEP41 ENSG00000286214 EXOC4 CYREN AC083862.3 STRA8 STMP1 LUC7L2 SLC37A3 BLACE ZNF596 ENSG00000223508 AC004908.2 AC245519.2 VPS51P14
ENSG00000254091 INTS10 CCAR2 LOC100130612 INTS9 HMBOX1 PDE7A ZBTB10 DCAF4L2 PDP1 MIR378D2HG MIR378D2 ENSG00000251003 RN7SKP155 NDUFB9 TATDN1 ZNF572 CYRIB ENSG00000253720 PHF20L1 ZFAT AC083843.2 ENSG00000289405 SLC45A4 SLC33A2
ZNF16 RCL1 UHRF2 NFX1 UBE2R2 LOC730098 AL162231.2 ENSG00000261215 AL355377.4 STOML2 RUSC2 ENSG00000184523 ISCA1 ENSG00000289123 FAM120AOS TRIM14 SEC61B ALG2 NIPSNAP3B HSDL2 POLE3 C9orf43 CDK5RAP2 TTLL11 RPL35
ARPC5L ST6GALNAC6 PTPA AL161785.2 FUBP3 UCK1 SETX QSOX2 DPH7 LINC00102 ENSG00000289959 SCML2 PHKA2 ENSG00000286724 BCLAF3 PDK3 LINC03099 ENSG00000214045 ZNF674-AS1 ZNF674 CDK16 ZNF41 ENSG00000196741 ENSG00000235636 ARAF
ENSG00000289890 ELK1 GATA1 HDAC6 WDR45 ENSG00000288053 PRICKLE3 CCDC22 FAM156A VCF2 LAS1L MIR223HG KIF4A PDZD11 JPX ENSG00000274430 ENSG00000276784 ENSG00000226515 UPRT ZMAT1 MCTS1 C1GALT1C1 ENOX2 PABIR3 LINC02243
SMIM10 CT55 CT45A1 SAGE1 CT45A10 FGF13 ZFP92 ARHGAP4 HCFC1 VAMP7
